Organism: Mus musculus
Source: miEAA, NPInter precursor

microRNAs (2):
mmu-mir-27a, mmu-mir-27b

microRNA set: Pdxdc1
